Organism: Macaca mulatta
Source: Gene Ontology annotations
Aspect: cellular component
Evidence codes: IEA electronic annotation

Genes annotated directly (1):
- COL16A1: part of, IEA

GO term: collagen type XVI trimer
A collagen trimer containing alpha(XVI) chains; type XVI trimers can associate with microfibrils.
Identifier: GO:0005597
Parent terms: is a FACIT collagen trimer
